Organism: Homo sapiens
Source: Harmonizome dataset Pathway Commons Protein-Protein Interactions
Set type: interacting protein
Association: protein-protein associations from low-throughput or high-throughput protein-protein interaction data
Measurement: association by data aggregation

Genes (1108):
AARS1 AASS ABAT ABCB7 ABCE1 ABCF1 ACAA1 ACACA ACAD9 ACAT1 ACLY ACO2 ACOT13 ACOT8 ACSM3 ACTB ACTBL2 ACTC1 ACTL6A ACTN1 ACTN4 ACTR2 ACTR3 ACTR5 ACTR8
ADRM1 AFDN AGFG1 AHNAK AIMP2 AK2 AKAP8 AKAP8L AKR1C1 ALB ALDH18A1 ALDH1B1 ALDOA ALDOC ALYREF AMER1 ANAPC1 ANAPC10 ANAPC11 ANAPC2 ANAPC4 ANAPC5 ANAPC7 ANGPT2 ANKAR
ANKHD1 ANP32A ANP32B ANXA1 ANXA2 AP2A1 AP2A2 AP2B1 AP2M1 AP2S1 AP3D1 APC APEX1 APOBEC3C APOE APP APRT ARAP1 ARCN1 ARF1 ARF4 ARF5 ARF6 ARHGAP1 ARHGEF1
ARHGEF2 ARL1 ARL2 ARPC3 ARPC4 ASNS ASPH ASS1 ATG3 ATG4B ATIC ATP1A1 ATP2A2 ATP5F1A ATP5F1B ATP5F1C ATP5MF ATP5PO ATP6V1B2 ATP6V1G2 AURKA AXIN1 BAG2 BAG3 BAG6
BCR BLVRB BMP2K BOLA2 BPNT1 BROX BTRC BUB1B BUB3 BYSL BZW1 BZW2 C1QBP CAB39 CACYBP CAD CALB1 CALCOCO2 CALM1 CALU CAND1 CAP1 CAPRIN1 CAPZA1 CAPZB
CAST CBX3 CCAR1 CCN1 CCNA1 CCNA2 CCNE1 CCNE2 CCR5 CCT2 CCT3 CCT4 CCT5 CCT6A CCT7 CCT8 CDC16 CDC20 CDC23 CDC26 CDC27 CDC73 CDIPT CDK1 CDK2
CDK5 CELF2 CEP290 CEPT1 CFL1 CHD4 CHTF18 CKAP5 CKB CKM CKMT1A CKS1B CLIC1 CLIC2 CLIC5 CLNS1A CLTB CLTC CLTCL1 CNBP CNDP2 CNN2 CNOT1 CNTNAP2 COASY
COMT COPA COPB1 COPE COPG1 COPG2 CORO1B CORO1C CPLX1 CPNE1 CPSF6 CPSF7 CRISPLD2 CRKL CS CSE1L CSNK1A1 CSNK1A1L CSNK2A1 CSNK2B CTSD CTSH CTTN CUL1 CUL3
CUL5 CYCS DAB2 DAGLB DARS1 DBN1 DCD DCLRE1B DCPH1 DDAH1 DDB2 DDX1 DDX18 DDX20 DDX3X DDX42 DDX47 DDX52 DDX6 DHX15 DHX16 DHX29 DHX30 DHX9 DIAPH1
DIMT1 DLD DNAJA1 DNAJA2 DNAJA3 DNAJB1 DNAJB6 DNM1 DNM1L DNMT1 DPM1 DPYSL2 DRC4 DSG1 DSP DTD1 DYNC1H1 DYNLL1 ECH1 ECPAS EDC4 EEF1A1 EEF1A2 EEF1B2 EEF1E1
EEF1G EEF2 EFTUD2 EIF2S3 EIF3B EIF3C EIF3E EIF3F EIF3I EIF3K EIF4A1 EIF4A3 EIF4ENIF1 EIF4G3 EIF4H EIF5 EIF5A EIF5B EIF6 ELAVL1 ELOB ELOC ELP1 EMD EME1
EMG1 ENO1 ENO3 EP400 EPB41 EPB41L1 EPN1 EPS15 EPS15L1 ERC2 ERCC1 ERCC3 ERCC4 ERLIN1 ERLIN2 ESD ESYT1 ESYT2 ETFA EXOC1 EXOC4 EZR FANCA FANCD2 FAR1
FARSB FASN FAU FBL FBXO2 FBXW7 FBXW8 FDFT1 FEN1 FERMT2 FERMT3 FH FIS1 FKBP10 FKBP1A FKBP4 FKBP8 FLG2 FLNA FLNB FLNC FLOT1 FLOT2 FN1 FSCN1
FUS FYCO1 FZR1 G6PD GABARAP GALE GALK1 GANAB GAPDH GAR1 GARS1 GART GCDH GCN1 GDI1 GDI2 GEMIN2 GEMIN4 GEMIN6 GLI3 GLRX3 GLUD1 GMPS GNAI1 GNAI3
GNB1 GNB1L GOLGA7 GOT1 GP1BB GPC4 GPI GRB10 GSK3B GSN GSTK1 GSTM1 GSTO1 GSTP1 GTF2I GTF3C1 GTF3C2 GTF3C3 GTF3C4 GTPBP4 GUK1 H1-10 H1-5 H2AC1 H2AZ2
H2BC11 H2BC12L H2BC13 H4C6 HACL2 HADHA HADHB HASPIN HBA2 HBG1 HBZ HDAC1 HDAC2 HDAC5 HDHD5 HEATR1 HEBP2 HECW1 HELLS HIGD1A HIP1 HIRIP3 HK2 HMGA1 HMGB1
HMGB2 HNF1A HNF4A HNRNPA0 HNRNPA2B1 HNRNPD HNRNPDL HNRNPF HNRNPH2 HNRNPK HP1BP3 HRNR HSP90AA1 HSP90AB1 HSP90B1 HSPA1B HSPA2 HSPA5 HSPA6 HSPA8 HSPA9 HSPB1 HSPD1 HSPE1 HSPG2
HSPH1 HUWE1 HYOU1 IDH1 IDH2 IDH3A IDH3B IDH3G IDI1 IGF2BP1 IGF2BP2 IGF2BP3 IGF2R IGHG1 ILF2 ILF3 ILK IMMT IMPDH2 INO80 INO80B INO80C INO80D INO80E INPP4B
IPO13 IPO4 IPO5 IPO7 IPO9 IQCB1 IQGAP1 IQGAP2 IQGAP3 IRAK1 IRS4 ITCH ITGA11 ITGA4 ITGA5 ITGAV ITGB1 ITSN2 JUP KANK2 KARS1 KIDINS220 KIF5B KLHL12 KPNA2
KPNA4 KPNB1 KRT1 KRT10 KRT18 KRT19 KRT2 KRT3 KRT31 KRT4 KRT5 KRT77 KRT8 KRT84 KRT9 KYNU LARP1 LASP1 LCP1 LDHA LDHAL6A LDHB LGALS1 LMNA LMNB1
LONP1 LOX LPCAT2 LRBA LRPPRC LRRC59 LSM12 LTN1 LYPLA1 LYPLA2 MACF1 MACROD1 MAD2L1 MAG MAP1B MAP4 MAPK1 MAPKAP1 MAPRE1 MARK2 MARS1 MAX MCM2 MCM3 MCM4
MCM5 MCM6 MCM7 MCRS1 MDH1 MDH2 MDM2 MDN1 MED14 MESD MIF MMS19 MOGS MPP1 MRPL13 MRPL16 MRPL43 MRPS16 MRPS22 MRPS23 MRPS28 MRPS34 MRPS6 MRPS7 MRTO4
MSH2 MSH3 MSH6 MSI2 MSN MSR1 MTHFD1 MTREX MTRNR2L1 MUS81 MYBBP1A MYC MYH10 MYH11 MYH9 MYL12B MYL4 MYL6 MYO18A MYO1C MYO5C MYO9A MYO9B NAA15 NAA38
NACA NAP1L1 NAPA NAPG NARS1 NAT10 NCBP1 NDUFA2 NDUFA5 NDUFA8 NDUFA9 NDUFS1 NDUFS2 NDUFS3 NDUFV2 NECAP2 NEDD8 NEFM NEK9 NFKB1 NFKBIE NFRKB NHERF1 NHP2 NIF3L1
NME1 NME2 NONO NOP56 NOP58 NOS2 NPEPPS NPM1 NSDHL NUCLEOLIN NUDC NUDT3 NUMA1 NUMB NUP133 NUP153 NUP155 NUP188 NUP205 NUP210 OAT OAZ1 OAZ2 OAZ3 OLA1
OPA1 OTUB1 OXCT1 OXSR1 P4HA1 P4HB PA2G4 PABPC1 PAFAH1B1 PAFAH1B2 PAFAH1B3 PAGR1 PAICS PCBP1 PCK1 PCK2 PCM1 PCNA PCP4 PCP4L1 PDAP1 PDCD10 PDCD5 PDCD6 PDHA1
PDHB PDIA3 PDIA4 PDIA6 PDLIM5 PEA15 PEBP1 PELO PELP1 PES1 PFDN2 PFKL PFKP PFN1 PGAM1 PGAM5 PGD PGK1 PGM2 PHB1 PHF5A PHGDH PI4KA PICALM PKLR
PKM PLCB3 PLEC PLK1 PLOD3 PMVK PNP POLD1 POLE POLR1C POLR2A POLR2B POLR2C POMP PPID PPIH PPP1CA PPP1CB PPP1CC PPP2CA PPP2CB PPP2R1A PPP2R1B PPP2R2D PPP2R5A
PPP2R5B PPP2R5C PPP2R5D PPP2R5E PPP3R1 PPP6C PPT1 PRDX1 PRDX2 PRDX3 PRDX6 PRICKLE1 PRKAR2A PRKCB PRKDC PRKN PRMT1 PRMT5 PRPF19 PRPF4 PRPF6 PRPF8 PRPS2 PRXL2A PSEN1
PSMA1 PSMA2 PSMA3 PSMA4 PSMA6 PSMA7 PSMA8 PSMB1 PSMB10 PSMB2 PSMB3 PSMB4 PSMB5 PSMB6 PSMB7 PSMB8 PSMB9 PSMC1 PSMC2 PSMC3 PSMC4 PSMC5 PSMC6 PSMD1 PSMD10
PSMD11 PSMD12 PSMD13 PSMD14 PSMD2 PSMD3 PSMD4 PSMD6 PSMD7 PSMD8 PSMD9 PSME2 PSME3 PSME4 PSMG1 PSMG2 PSMG3 PTGES2 PTGES3 PTPN11 PTPN14 PUF60 PUS1 PYCR2 PYGB
QARS QDPR QKI RAB10 RAB11B RAB14 RAB1A RAB35 RAB3C RAB5C RAB7A RAC1 RACK1 RAD23A RAD23B RAE1 RAF1 RALY RAN RANBP1 RANBP2 RAP1B RAP2B RAP2C RBBP4
RBM12 RBX1 RCC1 RCC2 RCN2 REL RELA RFC2 RFC3 RFC5 RNF146 RNF185 RNGTT RNH1 RPA1 RPA2 RPL10 RPL10A RPL12 RPL13A RPL14 RPL15 RPL17 RPL18 RPL18A
RPL19 RPL21 RPL23 RPL23A RPL24 RPL26 RPL27A RPL28 RPL29 RPL3 RPL31 RPL32 RPL35 RPL36 RPL38 RPL4 RPL5 RPL6 RPL7 RPL8 RPLP0 RPLP2 RPN1 RPN2 RPP30
RPP38 RPS10 RPS11 RPS14 RPS15 RPS16 RPS19 RPS2 RPS23 RPS24 RPS25 RPS26 RPS27A RPS7 RPS8 RRBP1 RSU1 RTCB RTRAF RUVBL1 RUVBL2 S100A7 S100A8 S100A9 SAR1A
SAR1B SARS1 SART3 SCAP SCRIB SEC16A SEC22B SEC23A SEC23B SEC24C SEC31A SEC61A1 SEC61B SEPTIN11 SEPTIN2 SEPTIN7 SEPTIN9 SERPINH1 SET SF1 SF3A1 SF3A3 SF3B1 SF3B3 SFPQ
SGPL1 SH3BGRL SH3BGRL2 SHMT2 SHOC2 SIN3A SIPA1 SKP1 SKP2 SLC25A1 SLC25A11 SLC25A12 SLC25A13 SLC25A3 SLC2A1 SLC3A2 SLC5A3 SLIRP SLIT2 SLX1B SLX4 SLX4IP SMAP2 SMARCA4 SMARCA5
SMARCC1 SMC2 SMC4 SMCHD1 SMN2 SMURF2 SNAP23 SNAP29 SNCA SND1 SNRNP200 SNRNP70 SNRPA SNRPA1 SNRPB SNRPD3 SNRPE SNU13 SPATA24 SPTAN1 SPTBN1 SPTLC1 SQOR SQSTM1 SRI
SRM SRP14 SRSF1 SRSF3 SRSF9 SRXN1 SSB SSBP1 SSR4 SSRP1 ST13 STAT5B STIP1 STOM STON2 STRAP STX4 STXBP1 STXBP3 SUB1 SUCLG1 SUFU SUMO2 SUPT5H SVOPL
SYAP1 SYN2 SYNCRIP SYNE1 TAF1 TAGLN2 TALDO1 TARS1 TBC1D15 TCP1 TFAM TFPT TFRC TGM2 THBS1 THOC2 TIA1 TIMM17B TIMM44 TK1 TKT TLN1 TMED10 TMPO TMX1
TNKS TNKS2 TNPO2 TOP1 TOP2A TPI1 TPM1 TPM3 TPR TRAP1 TRAPPC3 TRIM21 TRIM25 TRIM28 TRMT1L TRRAP TTC27 TTC9C TTLL12 TUBA1A TUBA1B TUBA1C TUBA3C TUBA4A TUBA4B
TUBB TUBB1 TUBB2A TUBB3 TUBB4B TUBB6 TUBB8 TUBG1 TUBGCP2 TUFM TWF2 TXN TYMS U2AF1 U2AF2 U2SURP UBA52 UBB UBC UBE2C UBE2D1 UBE2E1 UBE2K UBE2L3 UBE2M
UBE2N UBE2NL UBE2V1 UBE3B UBE3C UBL5 UBQLN1 UBR2 UBR4 UCHL1 UCHL5 UGDH UQCRC2 USP14 USP15 USP39 USP7 UTP18 VAMP2 VAMP8 VAPA VASP VCAM1 VCL VCP
VDAC1 VPS26A VPS28 VPS35 VPS45 WDR1 WDR36 WDR77 WFS1 XBP1 XPO1 XPO5 XPOT XRCC5 XRCC6 XRN1 YARS1 YBX1 YBX3 YES1 YTHDF2 YWHAB YWHAE YWHAG YWHAH
YWHAQ YWHAZ YY1 ZNF121 ZNF281 ZNFX1 ZW10 ZYX

Gene set: PSMA5
proteasome (prosome, macropain) subunit, alpha type, 5. The proteasome is a multicatalytic proteinase complex with a highly ordered ring-shaped 20S core structure. The core structure is composed of 4 rings of 28 non-identical subunits; 2 rings are composed of 7 alpha subunits and 2 rings are composed of 7 beta subunits. Proteasomes are distributed throughout eukaryotic cells at a high concentration and cleave peptides in an ATP/ubiquitin-dependent process in a non-lysosomal pathway. An essential function of a modified proteasome, the immunoproteasome, is the processing of class I MHC peptides. This gene encodes a member of the peptidase T1A family, that is a 20S core alpha subunit. Multiple alternatively spliced transcript variants encoding two distinct isoforms have been found for this gene. [provided by RefSeq, Dec 2010] (NCBI Entrez Gene Database, 5686)
Link: http://www.ncbi.nlm.nih.gov/gene/5686
